Organism: Homo sapiens
Source: Human Phenotype Ontology gene annotations

Genes with this phenotype in their diseases (2):
- CYP17A1 (cytochrome P450 family 17 subfamily A member 1): Congenital adrenal hyperplasia due to 17-alpha-hydroxylase deficiency (ORPHA:90793, very frequent)
- CYP11B1 (cytochrome P450 family 11 subfamily B member 1): Congenital adrenal hyperplasia due to 11-beta-hydroxylase deficiency (ORPHA:90795, very frequent)

Phenotype: Increased urinary 11-deoxycorticosterone level
An abnormally elevated concentration or amount of 11-deoxycorticosterone in the urine.
Identifier: HP:0032330
Parent terms: is a Abnormal urine steroid level
